Increased Oligodendrocyte Number MP:0010160
Mus musculus, Enrichr library MGI Mammalian Phenotype Level 4 2024

Set type: genes associated with a phenotype
Resource: http://www.informatics.jax.org/

Genes (10):
Akr1c6, Eif2b5, Gjc2, Map2k1, Mgat5b, Plp1, Pten, Rsph9, Tnfrsf21, Zfp365
